Organism: Danio rerio
Source: Gene Ontology annotations
Aspect: molecular function
Evidence codes: IBA biological aspect of ancestor; ISS sequence or structural similarity

Genes annotated directly (2):
- rnpc3 (RNA-binding region (RNP1, RRM) containing 3): enables, IBA
- rbm24a (RNA binding motif protein 24a): enables, ISS

GO term: pre-mRNA intronic binding
Binding to an intronic sequence of a pre-messenger RNA (pre-mRNA).
Identifier: GO:0097157
Synonyms: pre-messenger RNA intronic binding; pre-mRNA intron binding
Parent terms: is a pre-mRNA binding
